Organism: Homo sapiens
Source: ChEA3 tissue library, ovary
Content: genes co-expressed with the factor in samples of this tissue

Co-expressed genes (300):
ZBTB33, ATL2, ZNF644, TMEM260, KRIT1, MSH2, ZNF107, ZNF146, ZNF770, H3-3A, ZMYM2, DCUN1D1, ESRP1, REST, SLC30A6, ZFP62, DPY19L4, PIGC, LRPPRC, ZNF148, RBBP4, ZNF664, CEP70, MSL2, MRPL3,
HMGB1, TBL1XR1, EIF3E, AFTPH, LIN9, FOXN2, CMTM6, ZNF138, ZC3H11A, TIA1, GTF2I, SLC25A36, SINHCAF, RYBP, SERP1, PHIP, MIS18BP1, ZNF639, ADNP, U2SURP, RAD21, RMP64, CREB1, RBM27, SPAST,
CEBPZ, ARL13B, PUM2, SKIL, STAU2, PIK3R4, PRKCI, DDX6, RBPJ, EIF2AK2, PPM1A, MYNN, GPBP1L1, AQR, CTDSPL2, PHF20L1, ZNF322, OXR1, FBXO34, XPO1, SF3B1, SH3YL1, UBE3A, ZNF800, SP3,
THNSL1, ARHGAP5, TOP2B, GLRX5, CDC50B, RPS27, ZNF92, MOB1A, CPSF3, STAG2, ARID2, TOMM70, NUP205, IRF2BP2, THADA, NPAT, VEZF1, PCNP, CGGBP1, G2E3, TMEM33, QSER1, EPCAM, ZNF33A, AZIN1,
PSME4, TMEM209, ZNF518A, MAL2, SMU1, ZNF292, SIAH1, EIF3M, NMD3, SNX16, COP1, WDR75, PPP4R3A, PIK3CA, RPS4X, ALG10B, BAG5, CRNKL1, YTHDF2, RYK, RLF, PDCD10, ZBTB41, SYPL1, GABPA,
ZDHHC20, COPB2, TCEAL8, WDR89, MTPN, EMC2, MRPL42, SASS6, OSGEPL1, MBD4, ABI2, DCAF16, OMA1, CCNT2, API5, RAB22A, ZMYM1, MMGT1, TOMM20, FNBP1L, PPA1, PPP4R2, SRP9, KLHL24, RPL15,
ZNF680, GTF2A1, PDCD6IP, FYTTD1, RPS20, ENPP4, RNF138, NAA50, TFAM, RBM12B, PCMTD2, ZNF260, RPL30, HACD2, TC2N, MTERF1, TSC22D1, EPC1, RPS25, ASXL2, RPS7, SMC5, ZMYM4, SELENOI, HBP1,
TRIT1, PHF6, SDE2, POLR2B, ZBTB11, ZBTB44, GNPNAT1, SUMO2, TRMT10C, ARV1, TXNDC16, MFN1, CCNG2, NUP153, RDH14, EPC2, PKN2, UBE2E1, PPP2R3A, HIBCH, NAALADL2, FBXO11, TMEM67, ALG10, GALNT3,
ZNF184, EIF3H, RPL35A, GTF3C3, GMCL1, RPL39, SLC35A5, GABPB1, TDRD3, CBX3, ARL5A, PTEN, RPL10A, PURB, NDC1, TMED2, GTF2IP4, ITCH, PAIP1, RCN2, SLC25A40, CFAP36, PPP2R5C, PGRMC1, YWHAZ,
RPS11, STAG1, ATF7IP, PSIP1, LRRC58, TRMT5, RASSF9, ADAM17, ZNF721, WDR43, PREPL, LMBR1, PDS5A, ASNSD1, SMARCAD1, SLC71A1, TFG, NCK1, MSH6, MTDH, SUB1, HNRNPLL, ZNF22, SCYL2, AP5M1,
MARCHF7, BIRC6, NET1, VPS50, FAM133B, HEATR1, GOLGA5, TMEM230, GORAB, PPP4R3B, WDR48, TRMT1L, PPP3R1, SLC37A3, MRPS30, PEX13, CEP295, LAMP2, CUL1, PRKDC, HNRNPC, AHCTF1, SUMO1, ZC3H14, DSG2,
DHX57, WASL, TM9SF2, ASPM, CTNNB1, TMEM128, SACK1A, GFM1, HMGN1P7, EXOC1, ZBTB6, FAM20B, BTG3, CD9, ZNF709, EIF1AX, ANKRD28, MBNL1, RBMXL1, ELMOD2, PPP1CB, PLEKHF2, ILF2, DHX15, PBRM1

Transcription factor: SIX4 (SIX homeobox 4)
